# recurrent hypersomnia

Organism: Homo sapiens
Source: Rat Genome Database disease ontology annotations
Evidence codes: IAGP association of genotype and phenotype

A sleep disorder that involves recurring bouts of excessive amounts of sleepiness.

Genes annotated directly (6):
- ARVCF (ARVCF delta catenin family member): IAGP from ClinVar PMID:25741868
- CAMTA1 (calmodulin binding transcription activator 1): IAGP from ClinVar PMID:25741868
- CHKB (choline kinase beta): susceptibility, IAGP PMID:19404393
- NEXMIF (neurite extension and migration factor): IAGP from ClinVar PMID:25741868
- PURA (purine rich element binding protein A): IAGP from ClinVar PMID:25741868
- VPS13D (vacuolar protein sorting 13 homolog D): IAGP from ClinVar PMID:25741868

Further genes annotated to more specific terms (32):
- ATXN3 (ataxin 3)
- CD40LG (CD40 ligand)
- CHRNA3 (cholinergic receptor nicotinic alpha 3 subunit)
- CPT1B (carnitine palmitoyltransferase 1B)
- CTSA (cathepsin A)
- DNMT1 (DNA methyltransferase 1)
- EIF3G (eukaryotic translation initiation factor 3 subunit G)
- GLS (glutaminase)
- HCRT (hypocretin neuropeptide precursor)
- HCRTR2 (hypocretin receptor 2)
- HLA-DPB1 (major histocompatibility complex, class II, DP beta 1)
- HLA-DQA1 (major histocompatibility complex, class II, DQ alpha 1)
- HLA-DQB1 (major histocompatibility complex, class II, DQ beta 1)
- HLA-DRB1 (major histocompatibility complex, class II, DR beta 1)
- MAP4 (microtubule associated protein 4)
- MOG (myelin oligodendrocyte glycoprotein)
- MTMR8 (myotubularin related protein 8)
- NAA10 (N-alpha-acetyltransferase 10, NatA catalytic subunit)
- NPC1 (NPC intracellular cholesterol transporter 1)
- NUBPL (NUBP iron-sulfur cluster assembly factor, mitochondrial)
- P2RY11 (purinergic receptor P2Y11)
- PENK (proenkephalin)
- PLXND1 (plexin D1)
- RPS6KA3 (ribosomal protein S6 kinase A3)
- RTN4IP1 (reticulon 4 interacting protein 1)
- SLC25A42 (solute carrier family 25 member 42)
- SMC1A (structural maintenance of chromosomes 1A)
- SOCS2 (suppressor of cytokine signaling 2)
- TAC1 (tachykinin precursor 1)
- TRA (T cell receptor alpha locus)
- TRA2B (transformer 2 beta homolog)
- TRH (thyrotropin releasing hormone)

Identifier: DOID:8619
Synonyms: disorders of excessive somnolence; DOES (Disorders of Excessive Somnolence); Excessive Somnolence Disorder; excessive somnolence disorders; Hypersomnia; Hypersomnias
Parent terms: is a Intrinsic Sleep Disorders
Child terms with annotated genes: Kleine-Levin syndrome (4); narcolepsy (24); Hyper-Beta-Alaninemia (5); Idiopathic Hypersomnolence (2)
